# Deoxyguanosine

Organism: Homo sapiens
Source: Harmonizome dataset HMDB Metabolites of Enzymes
Set type: metabolite
Association: protein-metabolite associations by manual literature curation
Measurement: association by literature curation

Genes (9):
- DGUOK (deoxyguanosine kinase)
- NT5C (5', 3'-nucleotidase, cytosolic)
- NT5C1A (5'-nucleotidase, cytosolic IA)
- NT5C1B (5'-nucleotidase, cytosolic IB)
- NT5C2 (5'-nucleotidase, cytosolic II)
- NT5C3A (5'-nucleotidase, cytosolic IIIA)
- NT5E (5'-nucleotidase ecto)
- NT5M (5',3'-nucleotidase, mitochondrial)
- PNP (purine nucleoside phosphorylase)

Link: http://www.hmdb.ca/metabolites/HMDB00085
